M059J
Homo sapiens, Harmonizome dataset Sanger Dependency Map Cancer Cell Line Proteomics

cell line derived from Glioblastoma Tumour (Cell Model Passports, SIDM00659)

Link: https://cellmodelpassports.sanger.ac.uk/passports/SIDM00659
Set type: cell line
Association: gene-cell line associations by differential expression of genes across cell lines
Measurement: protein expression by mass spectrometry

Higher abundance (99):
SSR3, CAPN7, WFS1, PPP4R2, GOLIM4, P3H1, TOP3A, SEC22B, PIGK, TOR1A, HLA-C, MYLK, CTDSP1, CCDC71L, EIF2B5, LMAN1, SP100, MNAT1, HACD3, PCLO, L1CAM, CRBN, RCOR1, PCDHB4, GNB3,
S100A9, SENP1, GNAI3, LMAN2L, IDE, SLC16A2, COL5A1, DNAJB2, ATG9A, TP53RK, MAPKAPK2, HEXIM1, QDPR, GNA11, DLGAP5, SUDS3, KIAA2013, AP2S1, RNF5, RABEP2, LMF2, NUDT16, DAD1, STX16, ECE1,
S100A8, NOTCH3, GIT2, PGRMC1, HSPA2, THBS1, MAVS, SLC29A2, RRBP1, UQCC3, IGF2R, NCLN, CD99, PELO, PIGS, PEX1, GEMIN4, MICB, GCC2, RGS19, MGAT1, TMEM192, FLG, INTS1, SGSH,
BOLA1, VKORC1, MAEA, SARDH, TGM3, LOC105376559, PBXIP1, PIGT, SLC38A10, MMS19, SSR4, PRR14, KRT10, SEC61B, TNC, SNX6, RAB1C, NELFE, ARMCX3, ABHD6, NEU1, DMD, ITGA5, KRT1

Lower abundance (98):
- MDH1 (malate dehydrogenase 1)
- GLRX3 (glutaredoxin 3)
- DDI2 (DDI proteasomal shuttling factor 2)
- AP3D1 (adaptor related protein complex 3 subunit delta 1)
- TRIM65 (tripartite motif containing 65)
- NACA2 (nascent polypeptide associated complex subunit alpha 2)
- XRCC6 (X-ray repair cross complementing 6)
- EML4 (EMAP like 4)
- SF3A3 (splicing factor 3a subunit 3)
- NOSIP (nitric oxide synthase interacting protein)
- CWC25 (CWC25 spliceosome associated protein)
- FAM91A1 (family with sequence similarity 91 member A1)
- VIP (vasoactive intestinal peptide)
- SKP1 (S-phase kinase associated protein 1)
- MUC16 (mucin 16, cell surface associated)
- GTF3C2 (general transcription factor IIIC subunit 2)
- TKT (transketolase)
- GSR (glutathione-disulfide reductase)
- CLUH (CLUH binding protein of NUMT mRNA)
- PDCL (phosducin like)
- SF3A2 (splicing factor 3a subunit 2)
- NELFA (negative elongation factor complex member A)
- EIF2B2 (eukaryotic translation initiation factor 2B subunit beta)
- FKBP4 (FKBP prolyl isomerase 4)
- AVEN (apoptosis and caspase activation inhibitor)
- SET (SET nuclear proto-oncogene)
- NRF1 (nuclear respiratory factor 1)
- UBE2I (ubiquitin conjugating enzyme E2 I)
- SREK1 (splicing regulatory glutamic acid and lysine rich protein 1)
- HSPA8 (heat shock protein family A (Hsp70) member 8)
- TIAL1 (TIA1 cytotoxic granule associated RNA binding protein like 1)
- PGP (phosphoglycolate phosphatase)
- ARHGDIA (Rho GDP dissociation inhibitor alpha)
- RAN (RAN, member RAS oncogene family)
- RAPGEF2 (Rap guanine nucleotide exchange factor 2)
- DCTN6 (dynactin subunit 6)
- FADS1 (fatty acid desaturase 1)
- HYDIN (HYDIN axonemal central pair apparatus protein)
- ATP2A3 (ATPase sarcoplasmic/endoplasmic reticulum Ca2+ transporting 3)
- CRKL (CRK like proto-oncogene, adaptor protein)
- GSPT1 (G1 to S phase transition 1)
- TCEA1 (transcription elongation factor A1)
- CIAO1 (cytosolic iron-sulfur assembly component 1)
- GSTP1 (glutathione S-transferase pi 1)
- AFF2 (ALF transcription elongation factor 2)
- PTBP2 (polypyrimidine tract binding protein 2)
- NME2 (NME/NM23 nucleoside diphosphate kinase 2)
- ARL6IP4 (ARF like GTPase 6 interacting protein 4)
- SF3A1 (splicing factor 3a subunit 1)
- SAAL1 (serum amyloid A like 1)
- ATP6V1F (ATPase H+ transporting V1 subunit F)
- WDR75 (WD repeat domain 75)
- GALK1 (galactokinase 1)
- PNP (purine nucleoside phosphorylase)
- PARD3 (par-3 family cell polarity regulator)
- MIR4645 (microRNA 4645)
- TBCD (tubulin folding cofactor D)
- XRCC5 (X-ray repair cross complementing 5)
- LARP4 (La ribonucleoprotein 4)
- PPIA (peptidylprolyl isomerase A)
- MED20 (mediator complex subunit 20)
- C12orf43 (chromosome 12 open reading frame 43)
- PEX5 (peroxisomal biogenesis factor 5)
- NME1 (NME/NM23 nucleoside diphosphate kinase 1)
- TFB2M (transcription factor B2, mitochondrial)
- PIK3R4 (phosphoinositide-3-kinase regulatory subunit 4)
- PPAT (phosphoribosyl pyrophosphate amidotransferase)
- XPNPEP1 (X-prolyl aminopeptidase 1)
- ZNF787 (zinc finger protein 787)
- COPS6 (COP9 signalosome subunit 6)
- OXLD1 (oxidoreductase like domain containing 1)
- USP15 (ubiquitin specific peptidase 15)
- NUDCD2 (NudC domain containing 2)
- PUS7 (pseudouridine synthase 7)
- HDGF (heparin binding growth factor)
- SNU13 (small nuclear ribonucleoprotein 13)
- ACTR10 (actin related protein 10)
- CTSZ (cathepsin Z)
- PAFAH1B1 (platelet activating factor acetylhydrolase 1b regulatory subunit 1)
- UCHL5 (ubiquitin C-terminal hydrolase L5)
- SLX9 (SLX9 ribosome biogenesis factor)
- ATIC (5-aminoimidazole-4-carboxamide ribonucleotide formyltransferase/IMP cyclohydrolase)
- RAD23A (RAD23 nucleotide excision repair protein A)
- HINT1 (histidine triad nucleotide binding protein 1)
- DYNLRB1 (dynein light chain roadblock-type 1)
- RABEP1 (rabaptin, RAB GTPase binding effector protein 1)
- TALDO1 (transaldolase 1)
- PSAT1 (phosphoserine aminotransferase 1)
- LOC105369582
- GOSR1 (golgi SNAP receptor complex member 1)
- SSB (small RNA binding exonuclease protection factor La)
- AKR7A2 (aldo-keto reductase family 7 member A2)
- NLE1 (notchless homolog 1)
- EIF1 (eukaryotic translation initiation factor 1)
- PIP4K2B (phosphatidylinositol-5-phosphate 4-kinase type 2 beta)
- OLA1 (Obg like ATPase 1)
- HELLS (helicase, lymphoid specific)
- NSUN2 (NOP2/Sun RNA methyltransferase 2)
